GO term: negative regulation of MAPK cascade
Species: Nakaseomyces glabratus CBS 138
Database: Gene Ontology annotations
Description: Any process that stops, prevents, or reduces the frequency, rate or extent of signal transduction mediated by the MAPKKK cascade.
Identifier: GO:0043409
Synonyms: down regulation of MAPK cascade; down regulation of MAPKKK cascade; down-regulation of MAPK cascade; down-regulation of MAPKKK cascade; downregulation of MAPK cascade; downregulation of MAPKKK cascade
Parent terms: is a regulation of MAPK cascade; is a negative regulation of intracellular signal transduction
Regulates: negatively regulates MAPK cascade
Child terms with annotated genes: negative regulation of stress-activated MAPK cascade (4); negative regulation of p38MAPK cascade (7)
Aspect: biological process
Evidence codes: IEA electronic annotation

Genes annotated directly (1):
- CAGL0J11396g: acts upstream of or within, IEA

Further genes annotated to more specific terms (9):
CAGL0K10318g CAGL0I09218g CAGL0C04499g CAGL0I05038g CAGL0K07117g CAGL0C05423g CAGL0J03256g ASC1 CAGL0A04301g
